Organism: Rattus norvegicus
Source: miEAA, GO Annotations indirect mature

microRNAs (7):
rno-miR-181d-3p, rno-miR-450a-5p, rno-miR-15b-5p, rno-miR-16-5p, rno-let-7a-5p, rno-miR-1-3p, rno-miR-34a-5p

microRNA set: myelin sheath (GO:0043209)
